Organism: Homo sapiens
Source: MSigDB 2026.2.Hs, GO molecular function

Members (20):
- CNGB1 (cyclic nucleotide gated channel subunit beta 1)
- PDE4A (phosphodiesterase 4A)
- PDE2A (phosphodiesterase 2A)
- HCN1 (hyperpolarization activated cyclic nucleotide gated potassium channel 1)
- PRKAR1B (protein kinase cAMP-dependent type I regulatory subunit beta)
- PRKAR1A (protein kinase cAMP-dependent type I regulatory subunit alpha)
- PRKAR2A (protein kinase cAMP-dependent type II regulatory subunit alpha)
- PRKAR2B (protein kinase cAMP-dependent type II regulatory subunit beta)
- RAPGEF2 (Rap guanine nucleotide exchange factor 2)
- POPDC3 (popeye domain cAMP effector 3)
- POPDC2 (popeye domain cAMP effector 2)
- CNBD2 (cyclic nucleotide binding domain containing 2)
- CNGA1 (cyclic nucleotide gated channel subunit alpha 1)
- RAPGEF3 (Rap guanine nucleotide exchange factor 3)
- NME3 (NME/NM23 nucleoside diphosphate kinase 3)
- PDE4B (phosphodiesterase 4B)
- RAPGEF4 (Rap guanine nucleotide exchange factor 4)
- PDE10A (phosphodiesterase 10A)
- PDE4D (phosphodiesterase 4D)
- POPDC1 (popeye domain cAMP effector 1)

Gene set: GOMF_CAMP_BINDING
cAMP binding
Exact source: GO:0030552
